# phosphatidate phosphatase activity

Organism: Rattus norvegicus
Source: Gene Ontology annotations
Aspect: molecular function
Evidence codes: IBA biological aspect of ancestor; IDA direct assay; IEA electronic annotation; ISO sequence orthology; ISS sequence or structural similarity; NAS non-traceable author statement; TAS traceable author statement

Catalysis of the reaction: a 1,2-diacylglycerol 3-phosphate + H2O = a 1,2-diacyl-sn-glycerol + phosphate.

Genes annotated directly (9):
- Lpin1 (lipin 1): enables, IEA; ISO
- Lpin2 (lipin 2): enables, IEA; IBA; ISO
- Lpin3 (lipin 3): enables, IEA; ISO
- Plpp1 (phospholipid phosphatase 1): enables, IDA PMID:10359651; TAS PMID:11704545; IDA PMID:8663293; IEA; 3 more
- Plpp2 (phospholipid phosphatase 2): enables, NAS PMID:10992322; IEA; ISS; IBA; 1 more
- Plpp3 (phospholipid phosphatase 3): enables, IEA; ISS; IBA; ISO
- Plpp4 (phospholipid phosphatase 4): enables, ISO
- Plpp5 (phospholipid phosphatase 5): enables, IBA; IEA; ISO
- Plpp6 (phospholipid phosphatase 6): enables, IEA; ISO

Genes annotated directly: enables, IBA (4):
Plppr3 Plppr4 Plppr2 Plppr1

Identifier: GO:0008195
Synonyms: phosphatidate phosphohydrolase activity
Parent terms: is a lipid phosphatase activity
